Signature: Breast_Turashvili07_32genes
Species: Homo sapiens
Database: GeneSigDB
Description: Differentially expressed probe sets between ductal (Tduc) and lobular carcinoma (Tlob) cells found by both rank products and pairwise analysis.
Tissue: Breast
Study organism: Human
Platform: affy_U133Plus2
Source paper: PMID 17389037, Tab41

Genes (29):
MINPP1, ASPN, AHCTF1, GLCCI1, S100P, CPB1, VTCN1, RAB11FIP1, H3C2, SLC1A2, EPB41L3, ZBED8, CKS2, MEX3C, B3GALNT1, OSBPL10, BPIFB1, SEC24A, NEAT1, STK4, CDH1, MTFR2, TTC14, TTC3, MAOB,
DTL, WASIR2, MID1, CRBN
